# centriole

Organism: Drosophila melanogaster
Source: Gene Ontology annotations
Aspect: cellular component
Evidence codes: IBA biological aspect of ancestor; IDA direct assay; IEA electronic annotation

A cellular organelle, found close to the nucleus in many eukaryotic cells, consisting of a small cylinder with microtubular walls, 300-500 nm long and 150-250 nm in diameter. It contains nine short, parallel, peripheral microtubular fibrils, each fibril consisting of one complete microtubule fused to two incomplete microtubules. Cells usually have two centrioles, lying at right angles to each other. At division, each pair of centrioles generates another pair and the twin pairs form the pole of the mitotic spindle.

Genes annotated directly (32):
- Alms1a (Alstrom syndrome 1a): colocalizes with, IDA PMID:32965218 | located in, IEA
- ana1 (anastral spindle 1): located in, IDA PMID:18798690; IDA PMID:19293139
- ana2 (anastral spindle 2): located in, IDA PMID:18798690; IDA PMID:21145506; IDA PMID:22976301
- ana3 (anastral spindle 3): is active in, IBA | located in, IDA PMID:19948479; IDA PMID:32543652; IEA
- asl (asterless): colocalizes with, IDA PMID:18854586 | located in, IDA PMID:17935995; IDA PMID:18798690; IDA PMID:21145506
- Cam (Calmodulin): located in, IDA PMID:18798690
- Cep135 (Centrosomal protein 135kDa): located in, IDA PMID:18798690; IDA PMID:19293139; IDA PMID:19321663; IDA PMID:22976301; 1 more
- Cep89 (Centrosomal protein 89kDa): is active in, IBA | located in, IEA
- Cep97 (Centrosomal protein 97kDa): is active in, IDA PMID:37729913; IBA
- CG10137 (uncharacterized protein): is active in, IDA PMID:37729913
- CG17816 (uncharacterized protein): is active in, IBA | located in, IEA
- Cnb (Centrobin): is active in, IBA | located in, IDA PMID:21407209
- cnn (centrosomin): located in, IDA PMID:19293139; IDA PMID:21145745
- Cp110 (Centriolar coiled coil protein 110kDa): is active in, IDA PMID:37729913; IBA | located in, IDA PMID:18798690; IEA
- ctp (cut up): located in, IDA PMID:21920316
- fzr (fizzy-related): located in, IDA PMID:16814722; IDA PMID:17475495
- Gorab (Golgin, RAB6 interacting): located in, IDA PMID:29892014; IEA
- Hyls1 (Hyls1 centriolar and ciliogenesis associated): located in, IDA PMID:32509774
- mts (microtubule star): colocalizes with, IDA PMID:18798690; IDA PMID:21987638
- Mzt1 (Mitotic spindle organizing protein 1): located in, IDA PMID:34660584
- Plp (Pericentrin-like protein): located in, IDA PMID:15184400; IDA PMID:21145745; IDA PMID:25031429; IDA PMID:27764551
- polo (polo): located in, IDA PMID:18798690; IDA PMID:24954048
- Pp2A-29B (Protein phosphatase 2A at 29B): located in, IDA PMID:18798690
- Rcd4 (Reduction in Cnn dots 4): located in, IDA PMID:18798690; IDA PMID:32543652; IEA
- SAK (Sak kinase): colocalizes with, IDA PMID:17412918; IDA PMID:17475495; IDA PMID:21145506; IDA PMID:27764551; 1 more | located in, IEA
- Sas-4 (Spindle assembly abnormal 4): colocalizes with, IDA PMID:27764551 | is active in, IBA | located in, IDA PMID:16814722; IDA PMID:17412918; IDA PMID:17475495; IDA PMID:18798690; 2 more
- Sas-6 (Spindle assembly abnormal 6): is active in, IBA | located in, IDA PMID:17412918; IDA PMID:17475495; IDA PMID:18798690; IDA PMID:19293139; 4 more
- spd-2 (spindle defective 2): located in, IDA PMID:17919907; IDA PMID:18291647; IDA PMID:27764551
- t-Grip128 (testis-specific gamma-tubulin ring protein 128): located in, IDA PMID:34660584
- t-Grip84 (testis-specific gamma-tubulin ring protein 84): located in, IDA PMID:34660584
- t-Grip91 (testis-specific gamma-tubulin ring protein 91): located in, IDA PMID:34660584
- unc (uncoordinated): located in, IDA PMID:15226257

Genes annotated directly: is active in, IBA (13):
CG13526, CG17493, CG31802, CG42699, CG45105, CG7131, Grip71, IFT52, Nna1, nompB, Poc1, Sdb, twy

Genes annotated directly: located in, IEA (10):
- Bug22 (Basal body up regulated gene 22)
- Cc2d2a (Coiled-coil and C2 domain containing 2A)
- Cep290 (Centrosomal protein 290kDa)
- CG7886 (uncharacterized protein)
- dila (dilatory)
- Dred (Dctn1-related)
- DZIP1 (DZIP1)
- HERC2 (HECT and RLD domain containing protein 2)
- Mks1 (Meckel syndrome, type 1)
- tctn (tectonic)

Identifier: GO:0005814
Parent terms: is a intracellular membraneless organelle; part of microtubule organizing center
